Curated Gene Ontology annotations of one organism
Evidence codes: ISS sequence or structural similarity

mitochondrial inner membrane (cellular component, GO:0005743)
- MT-CYB (Cytochrome b): located in, ISS

Organism: Pelecanoides urinatrix
